# regulation of tumor necrosis factor production

Organism: Rattus norvegicus
Source: Gene Ontology annotations
Aspect: biological process
Evidence codes: IEA electronic annotation; IMP mutant phenotype; ISO sequence orthology; ISS sequence or structural similarity

Any process that modulates the frequency, rate or extent of tumor necrosis factor production.

Genes annotated directly (9):
- Fcer1g (Fc epsilon receptor Ig): involved in, IMP PMID:10438475
- Fcgr2a (Fc gamma receptor 2A): involved in, IMP PMID:22184119
- Foxp1 (forkhead box P1): involved in, IEA; ISO
- Kcnn4 (potassium calcium-activated channel subfamily N member 4): involved in, IMP PMID:25715999
- LOC134481532 (low affinity immunoglobulin gamma Fc region receptor III): involved in, IMP PMID:22184119
- Mapkapk2 (MAPK activated protein kinase 2): involved in, IEA; ISO
- Sirpa (signal-regulatory protein alpha): involved in, IMP (occurs in macrophage; part of cellular response to lipopolysaccharide) PMID:16055727; IEA; ISO
- Tlr4 (toll-like receptor 4): involved in, IMP PMID:24199847; IEA
- Zfp36 (zinc finger protein 36): involved in, ISS; ISO

Genes annotated directly: involved in, IEA (5):
Tlr6, Tlr1, Tlr5, Tlr2, Tlr10

Genes annotated directly: acts upstream of or within, ISO (7):
- Angpt1 (angiopoietin 1)
- Card9 (caspase recruitment domain family, member 9)
- Cd300ld (Cd300 molecule-like family member D)
- Myd88 (MYD88, innate immune signal transduction adaptor)
- Tbc1d23 (TBC1 domain family, member 23)
- Trex1 (three prime repair exonuclease 1)
- Ube2j1 (ubiquitin-conjugating enzyme E2, J1)

Genes annotated directly: involved in, ISO (4):
- Cd47 (Cd47 molecule)
- Cx3cr1 (C-X3-C motif chemokine receptor 1)
- Mir361 (microRNA 361)
- Ltf (lactotransferrin)

Shown not to apply (1):
- Tnfsf18 (TNF superfamily member 18): involved in, ISO

Further genes annotated to more specific terms (205):
AABR07035218.1, Abcc8, Acp5, Adam10, Adam17, Adipoq, Ager, Akap12, Akap8, App, Arfgef2, Arg2, Arhgef2, Arid5a, Arrb2, Axl, Bcl3, Bpi, Btk, C1qtnf4, C5ar2, Cactin, Camp, Ccl19, Ccl2,
Ccl3, Ccl4, Ccn1, Ccr2, Ccr5, Cd14, Cd2, Cd24, Cd33, Cd36, Cd36l1, Cd84, Chrna7, Cidea, Clec4a, Clec4a3, Clec4m, Clec7a, Clu, Csf1r, Cx3cl1, Cyba, Cybb, Cyp2j4, Ddt,
Dhx9, Dicer1, Elf4, Ephb2, Errfi1, Fadd, Fcgr1a, Fcgr2b, Fcgr3a, Flt3, Foxp3, Frmd8, Fxr1, Fzd5, Gas6, Gdnf, Ghrl, Ghsr, Gpnmb, Gpr18, Gstp1, H19, Havcr2, Hdac1, Hdac2,
Hdac3, Hmgb1, Hmgb1l1, Hmgb1l2, Hmgb1l3, Hmgb1l5, Hsf1, Hspb1, Hspd1, Ifih1, Ifng, Ifngr1, Igf1, Il10, Il12b, Il17a, Il18, Il1a, Il23a, Il27ra, Il33, Il4, Il6, Ilrun, Irak3,
Isl1, Jak2, Lbp, Lep, Lgals5, Lilra5, Lilrb4, LOC108350839, LOC134478941, LOC134483981, LOC134485624, LOC134486712, Lpl, Lrrfip2, Lrrk2, Ly96, Mavs, Mc1r, Mif, Mir101-2, Mir101a, Mir105, Mir125b1, Mir125b2, Mir130a,
Mir132, Mir140, Mir144, Mir154, Mir181a-1, Mir181a2, Mir181c, Mir185, Mir204, Mir206, Mir23a, Mir27b, Mir488, Mir494, Mir708, Mir98, Mmp8, Nfatc4, Nfkbil1, Nlrc3, Nod1, Nod2, Nr1h4, Nrdc, Nucleolin,
Oas1a, Oas2, Oas3, Orm1, Pf4, Pik3r1, Plcg2, Pomc, Psen1, Ptafr, Pten, Ptger2, Ptger4, Ptpn11, Ptpn22, Ptpn6, Ptprc, Ptprj, Pycard, Rad21, Rara, Rig1, Ripk1, Ripk2, RT1-A2,
Sash3, Selenok, Selenos, Setd4, Sirt1, Slamf1, Sphk2, Spn, Spon2, Stat3, Syk, Syt11, Tgfb1, Thbs1, Ticam1, Tirap, Tlr3, Tlr9, Tnfaip3, Tnfrsf1a, Tnfrsf8, Trem2, Tspo, Twist1, Twist2,
Tyrobp, Vsir, Wnt5a, Zbtb20, Zc3h12a

Identifier: GO:0032680
Synonyms: regulation of cachectin production; regulation of TNF production; regulation of TNF-alpha production; regulation of tumor necrosis factor-alpha production
Parent terms: is a regulation of tumor necrosis factor superfamily cytokine production
Regulates: regulates tumor necrosis factor production
Child terms with annotated genes: negative regulation of tumor necrosis factor production (89); positive regulation of tumor necrosis factor production (135)
